protein maturation
Homo sapiens, Gene Ontology annotations

Any process leading to the attainment of the full functional capacity of a protein.

Identifier: GO:0051604
Parent terms: is a protein metabolic process; part of gene expression
Child terms with annotated genes: protein folding (222); N-terminal protein amino acid acetylation (6); peptide pheromone maturation (1); peptidyl-hypusine biosynthetic process (2); protein lipoylation (5); attachment of GPI anchor to protein (6); protein processing (196); protein-tetrapyrrole linkage (1); protein activation cascade (27); CAAX-box protein maturation (6); GPI anchor remodelling (3); GPI anchored protein biosynthesis (32)
Aspect: biological process
Further genes annotated only to more specific terms: 437
Evidence codes: EXP inferred from experiment; IBA biological aspect of ancestor; IDA direct assay; IEA electronic annotation; IGI genetic interaction; IMP mutant phenotype; ISS sequence or structural similarity; NAS non-traceable author statement; TAS traceable author statement

Genes annotated directly (81):
- CASP9 (caspase 9): involved in, IDA PMID:16352606; IDA (part of positive regulation of execution phase of apoptosis) PMID:16916640; IEA
- CASP10 (caspase 10): involved in, IDA (part of positive regulation of execution phase of apoptosis) PMID:16916640; IEA
- CCS (copper chaperone for superoxide dismutase): involved in, TAS PMID:9726962
- DUOXA2 (dual oxidase maturation factor 2): involved in, IGI with DUOX2 PMID:16651268
- CALR (calreticulin): involved in, IDA PMID:17563366
- TSPAN5 (tetraspanin 5): involved in, IMP (has input ADAM10) PMID:23091066; IEA
- FXN (frataxin): involved in, IMP PMID:15509595
- CASP4 (caspase 4): involved in, IDA PMID:25119034; IDA (part of non-canonical inflammasome complex assembly) PMID:25119034; IDA (part of non-canonical inflammasome complex assembly) PMID:26375003; IDA (part of non-canonical inflammasome complex assembly) PMID:34671164; 4 more
- GLRX5 (glutaredoxin 5): involved in, IGI with UniProtKB:Q02784 PMID:23615440
- QPCTL (glutaminyl-peptide cyclotransferase like): acts upstream of or within, IDA PMID:18486145
- NAA16 (N-alpha-acetyltransferase 16, NatA auxiliary subunit): involved in, IDA PMID:19480662; ISS
- NLRP3 (NLR family pyrin domain containing 3): involved in, IDA (part of NLRP3 inflammasome complex assembly) PMID:31189953
- SEC11A (SEC11 homolog A, signal peptidase complex subunit): involved in, IDA PMID:34388369; IEA; IBA
- GDPD2 (glycerophosphodiester phosphodiesterase domain containing 2): involved in, IDA (part of negative regulation of oligodendrocyte progenitor proliferation) PMID:31932351
- NAA10 (N-alpha-acetyltransferase 10, NatA catalytic subunit): involved in, IDA PMID:15496142; IDA PMID:19480662; IBA
- MBTPS1 (membrane bound transcription factor peptidase, site 1): involved in, IDA PMID:21719679; IMP PMID:21719679
- IBA57 (iron-sulfur cluster assembly factor IBA57): involved in, NAS PMID:31831856
- MECOM (MDS1 and EVI1 complex locus): involved in, IDA PMID:26405197
- TSPAN15 (tetraspanin 15): involved in, IMP (has input ADAM10) PMID:23091066; IDA PMID:34739841; IEA
- RNF123 (ring finger protein 123): involved in, IDA (has input NFKB1; has output NFKB1) PMID:25860612
- CASP3 (caspase 3): involved in, IDA (part of positive regulation of pyroptotic inflammatory response) PMID:28459430; IDA (part of positive regulation of pyroptotic inflammatory response) PMID:33852854; IDA PMID:35594856; IDA (part of positive regulation of pyroptotic inflammatory response) PMID:35594856; 1 more
- GZMB (granzyme B): involved in, IDA (part of granzyme-mediated programmed cell death signaling pathway) PMID:31953257; IDA (part of granzyme-mediated programmed cell death signaling pathway) PMID:32188940; IDA (part of granzyme-mediated programmed cell death signaling pathway) PMID:9852092; IBA
- TMEM260 (transmembrane protein 260): involved in, IDA PMID:37186866
- LTO1 (LTO1 maturation factor of ABCE1): involved in, IDA PMID:26182403
- DNAJB11 (DnaJ heat shock protein family (Hsp40) member B11): involved in, IMP PMID:29706351; IBA
- ISCA1 (iron-sulfur cluster assembly 1): involved in, IDA PMID:25347204; IBA
- FKBP1B (FKBP prolyl isomerase 1B): involved in, TAS PMID:11322937
- NFU1 (NFU1 iron-sulfur cluster scaffold): involved in, IDA PMID:27538573; IBA
- ZNG1E (Zn regulated GTPase metalloprotein activator 1E): involved in, ISS; IBA
- HSP90AA1 (heat shock protein 90 alpha family class A member 1): involved in, IDA PMID:27339980
- MMS19 (MMS19 cytosolic iron-sulfur assembly component): involved in, IMP PMID:22678361; IDA PMID:29225034; IEA; IBA
- AFG3L2 (AFG3 like matrix AAA peptidase subunit 2): involved in, IDA PMID:29932645; IEA
- DHPS (deoxyhypusine synthase): involved in, IDA PMID:23525104
- PAM (peptidylglycine alpha-amidating monooxygenase): involved in, IDA PMID:2357221
- ISCA2 (iron-sulfur cluster assembly 2): involved in, IDA PMID:25347204; NAS PMID:31831856; IBA
- C2 (complement C2): involved in, IDA (part of activation of membrane attack complex; part of complement activation, classical pathway) PMID:18204047; IDA (part of activation of membrane attack complex) PMID:18204047; IDA (part of complement activation, classical pathway) PMID:6906228; IDA PMID:6906228
- UBAC1 (UBA domain containing 1): involved in, IDA (has input NFKB1; has output NFKB1) PMID:25860612
- FKBP1A (FKBP prolyl isomerase 1A): involved in, TAS PMID:11322937
- NAA15 (N-alpha-acetyltransferase 15, NatA auxiliary subunit): involved in, IDA PMID:15496142
- MBTPS2 (membrane bound transcription factor peptidase, site 2): involved in, EXP PMID:11163209; EXP (part of positive regulation of cholesterol biosynthetic process) PMID:11163209; IDA PMID:11163209
- FURIN (furin, paired basic amino acid cleaving enzyme): involved in, IDA PMID:31091448; IEA
- CISD1 (CDGSH iron sulfur domain 1): involved in, IDA PMID:21788481
- CASP1 (caspase 1): involved in, IDA PMID:15326478; IDA (part of positive regulation of interleukin-1 beta production; part of positive regulation of inflammatory response) PMID:15326478; IDA (part of positive regulation of interleukin-18 production; part of positive regulation of inflammatory response) PMID:15326478; IDA (part of cellular response to lipopolysaccharide) PMID:22464733; 6 more
- MASP2 (MBL associated serine protease 2): involved in, IDA (part of complement activation, lectin pathway) PMID:22691502
- CIAO2A (cytosolic iron-sulfur assembly component 2A): involved in, IMP PMID:23891004; IEA; IBA
- FTMT (ferritin mitochondrial): involved in, IDA PMID:18160053
- PRDM16 (PR/SET domain 16): involved in, IDA PMID:26405197
- IKBKB (inhibitor of nuclear factor kappa B kinase subunit beta): involved in, IDA PMID:11297557
- GZMK (granzyme K): involved in, IDA PMID:39814882; IDA PMID:39914456; IBA
- CIAO1 (cytosolic iron-sulfur assembly component 1): involved in, IGI with UniProtKB:Q05583 PMID:17937914; IMP PMID:23891004
- COX19 (cytochrome c oxidase assembly factor COX19): involved in, IDA PMID:35750769
- UFSP1 (UFM1 specific peptidase 1): involved in, IDA PMID:35525273; IDA PMID:35926457
- PRSS37 (serine protease 37): involved in, ISS; IBA
- METAP1 (methionyl aminopeptidase 1): involved in, IDA PMID:17114291; IEA
- SEC11C (SEC11 homolog C, signal peptidase complex subunit): involved in, IDA PMID:34388369; IEA; IBA
- CFB (complement factor B): involved in, IDA (part of activation of membrane attack complex; part of complement activation, alternative pathway) PMID:30643019; IDA (part of complement activation, alternative pathway) PMID:3638964
- ACOT2 (acyl-CoA thioesterase 2): involved in, TAS
- CDC37 (cell division cycle 37, HSP90 cochaperone): involved in, IDA PMID:27339980
- CASP7 (caspase 7): involved in, IDA PMID:21157428; IEA
- ZMPSTE24 (zinc metallopeptidase STE24): involved in, IDA PMID:33293369; IEA
- HHAT (hedgehog acyltransferase): involved in, IDA PMID:34112694; IDA PMID:34890564; IEA
- ZDHHC20 (zDHHC palmitoyltransferase 20): involved in, ISS; IEA
- TSPAN14 (tetraspanin 14): involved in, IMP (has input ADAM10) PMID:23091066; IEA
- AIP (AHR interacting HSP90 co-chaperone): involved in, IDA PMID:14557246
- CLN5 (CLN5 lysosomal BMP synthase): involved in, IDA PMID:20052765
- CIAO2B (cytosolic iron-sulfur assembly component 2B): involved in, IMP PMID:23891004; IEA; IBA
- GZMA (granzyme A): involved in, IDA (part of granzyme-mediated programmed cell death signaling pathway) PMID:32299851; IDA (part of granzyme-mediated programmed cell death signaling pathway) PMID:34022140; IBA
- SHH (sonic hedgehog signaling molecule): involved in, ISS
- C1S (complement C1s): involved in, IDA (part of complement activation, classical pathway) PMID:16169853
- CASP8 (caspase 8): involved in, IDA (part of positive regulation of execution phase of apoptosis) PMID:16916640; IDA PMID:33852854; IDA PMID:35594856; IEA
- GALNT2 (polypeptide N-acetylgalactosaminyltransferase 2): involved in, IDA (has input immunoglobulin complex (human); part of positive regulation of immunoglobulin production) PMID:12438318
- HSPD1 (heat shock protein family D (Hsp60) member 1): involved in, ISS
- CASP5 (caspase 5): involved in, IDA PMID:37993714; IEA
- MASP1 (MBL associated serine protease 1): involved in, IDA PMID:27535802
- TSPAN33 (tetraspanin 33): involved in, IDA (has input ADAM10) PMID:23091066; IBA; IEA
- GCSH (glycine cleavage system protein H): involved in, TAS PMID:36190515
- TESC (tescalcin): involved in, IDA PMID:18321853
- CISD3 (CDGSH iron sulfur domain 3): involved in, IDA (has input FDX1; has input FDX2) PMID:29259115; IBA
- YAE1 (YAE1 maturation factor of ABCE1): involved in, IDA PMID:26182403
- LGMN (legumain): involved in, IEA; ISS PMID:37347855
- AASDHPPT (aminoadipate-semialdehyde dehydrogenase-phosphopantetheinyl transferase): involved in, IDA (has input ALDH1L1) PMID:19933275; IDA PMID:21238436; IBA

Genes annotated directly: involved in, IBA (31):
ATOX1 TASP1 KLK7 AZU1 KLK11 CTSG KLK6 BOLA3 HM13 ZNG1F KLK13 CHCHD4 KLK10 PRSS58 KLK8 CFD KLK5 PRPH2 KLK9 KLK14 GZMM NAA11 CMA1 KLK12 ZNG1A
GZMH KLK15 PRSS57 ZNG1C KLK4 ZNG1B

Genes annotated directly: involved in, IEA; IBA (6):
- SPCS3 (signal peptidase complex subunit 3)
- SPCS1 (signal peptidase complex subunit 1)
- LMF1 (lipase maturation factor 1)
- LMF2 (lipase maturation factor 2)
- SPCS2 (signal peptidase complex subunit 2)
- SEC11B (SEC11 homolog B, signal peptidase complex subunit (pseudogene))

Genes annotated directly: involved in, IEA (7):
- BOLA2 (bolA family member 2)
- CASP2 (caspase 2)
- CASP6 (caspase 6)
- GGCX (gamma-glutamyl carboxylase)
- IMMP1L (inner mitochondrial membrane peptidase subunit 1)
- IMMP2L (inner mitochondrial membrane peptidase subunit 2)
- RHBDF2 (rhomboid 5 homolog 2)

Complexes and other annotated entities (3):
- ISCA1-ISCA2 mitochondrial iron-sulfur protein assembly complex: involved in, IDA PMID:25347204
- ISCA2-IBA57 mitochondrial iron-sulfur protein assembly complex: involved in, NAS PMID:31831856
- HSP90AA1 (heat shock protein 90 alpha family class A member 1): involved in, IDA PMID:27339980
